# CHD2 (chromodomain helicase DNA binding protein 2) (part 3 of 5)

Organism: Homo sapiens
Source: GTRD 20.06
Method: at least one ChIP-seq meta-cluster of the factor in the promoter, -1000 to +100 bp from the transcription start site

Bound genes, continued:
ENSG00000277013 ENSG00000277072 ENSG00000277108 ENSG00000277142 ENSG00000277427 ENSG00000277460 ENSG00000277465 ENSG00000277496 ENSG00000277502 ENSG00000277511 ENSG00000277513 ENSG00000277524 ENSG00000277599 ENSG00000277602 ENSG00000277718 ENSG00000277782 ENSG00000277830 ENSG00000277922 ENSG00000277981 ENSG00000278013 ENSG00000278050 ENSG00000278077 ENSG00000278144 ENSG00000278200 ENSG00000278388
ENSG00000278400 ENSG00000278404 ENSG00000278861 ENSG00000278865 ENSG00000278918 ENSG00000278922 ENSG00000278934 ENSG00000278952 ENSG00000278982 ENSG00000279035 ENSG00000279048 ENSG00000279063 ENSG00000279069 ENSG00000279086 ENSG00000279114 ENSG00000279122 ENSG00000279126 ENSG00000279140 ENSG00000279161 ENSG00000279164 ENSG00000279187 ENSG00000279250 ENSG00000279257 ENSG00000279259 ENSG00000279283
ENSG00000279329 ENSG00000279362 ENSG00000279368 ENSG00000279407 ENSG00000279416 ENSG00000279422 ENSG00000279430 ENSG00000279446 ENSG00000279491 ENSG00000279539 ENSG00000279576 ENSG00000279584 ENSG00000279590 ENSG00000279591 ENSG00000279593 ENSG00000279602 ENSG00000279605 ENSG00000279609 ENSG00000279613 ENSG00000279650 ENSG00000279673 ENSG00000279691 ENSG00000279698 ENSG00000279708 ENSG00000279711
ENSG00000279713 ENSG00000279742 ENSG00000279753 ENSG00000279775 ENSG00000279791 ENSG00000279799 ENSG00000279809 ENSG00000279840 ENSG00000279865 ENSG00000279878 ENSG00000279879 ENSG00000279886 ENSG00000279901 ENSG00000279962 ENSG00000279979 ENSG00000279988 ENSG00000280032 ENSG00000280046 ENSG00000280117 ENSG00000280129 ENSG00000280152 ENSG00000280161 ENSG00000280177 ENSG00000280186 ENSG00000280187
ENSG00000280194 ENSG00000280212 ENSG00000280217 ENSG00000280233 ENSG00000280247 ENSG00000280277 ENSG00000280303 ENSG00000280319 ENSG00000280321 ENSG00000280326 ENSG00000280331 ENSG00000280367 ENSG00000280400 ENSG00000280407 ENSG00000280417 ENSG00000280426 ENSG00000280440 ENSG00000280530 ENSG00000280571 ENSG00000280607 ENSG00000280671 ENSG00000280734 ENSG00000280890 ENSG00000280893 ENSG00000280916
ENSG00000280987 ENSG00000281010 ENSG00000281126 ENSG00000281311 ENSG00000281348 ENSG00000281501 ENSG00000281566 ENSG00000281938 ENSG00000282097 ENSG00000282278 ENSG00000282381 ENSG00000282413 ENSG00000282527 ENSG00000282682 ENSG00000282804 ENSG00000282827 ENSG00000282836 ENSG00000282870 ENSG00000282897 ENSG00000282988 ENSG00000282995 ENSG00000282996 ENSG00000283023 ENSG00000283108 ENSG00000283142
ENSG00000283151 ENSG00000283156 ENSG00000283189 ENSG00000283196 ENSG00000283201 ENSG00000283208 ENSG00000283224 ENSG00000283245 ENSG00000283251 ENSG00000283263 ENSG00000283299 ENSG00000283304 ENSG00000283321 ENSG00000283332 ENSG00000283352 ENSG00000283408 ENSG00000283411 ENSG00000283515 ENSG00000283549 ENSG00000283563 ENSG00000283577 ENSG00000283580 ENSG00000283590 ENSG00000283635 ENTPD1-AS1
ENTPD2 ENTPD3-AS1 ENTPD5 ENTPD6 ENTPD7 ENTPD8 ENTR1 ENTREP2 ENTREP3 ENY2 EOGT EOLA1 EOLA1-DT EOLA2 EOLA2-DT EP300 EP400 EP400P1 EPAS1 EPB41 EPB41L2 EPB41L4A EPB41L4B EPB41L5 EPB42
EPC1 EPC1-AS1 EPC2 EPCAM EPCIP-AS1 EPDR1 EPG5 EPHA10 EPHA2 EPHA4 EPHA7 EPHB1 EPHB3 EPHB4 EPHX1 EPHX2 EPM2A EPM2A-DT EPM2AIP1 EPN1 EPN2 EPN3 EPOR EPPK1 EPRS1
EPS15 EPS15L1 EPS8 EPS8L1 ERAL1 ERAP1 ERBB2 ERBB3 ERBIN ERC1 ERC2 ERCC1 ERCC2 ERCC3 ERCC4 ERCC5 ERCC6L ERCC6L2 ERCC6L2-AS1 ERCC8 ERF ERFE ERG28 ERGIC1 ERGIC2
ERGIC3 ERH ERI1 ERI2 ERI3 ERICH1 ERICH6 ERICH6-AS1 ERLEC1 ERLIN1 ERLIN2 ERMARD ERMP1 ERN1 ERN2 ERO1B ERP29 ERP44 ERRFI1 ERV3-1 ERVK3-1 ESAM ESCO1 ESCO2 ESD
ESF1 ESPL1 ESPN ESR2 ESRP1 ESRP2 ESRRA ESRRG ESS2 ESYT1 ESYT2 ETAA1 ETF1 ETFA ETFB ETFBKMT ETFDH ETFRF1 ETNK1 ETNK1-DT ETNK2 ETS1 ETS2 ETV1 ETV2
ETV3 ETV4 ETV5 ETV6 EVA1B EVA1C EVI5 EVI5L EVL EWSAT1 EWSR1 EXD1 EXD2 EXD3 EXO1 EXO5 EXOC1 EXOC2 EXOC3 EXOC3L1 EXOC3L4 EXOC4 EXOC5 EXOC6B EXOC8
EXOG EXOSC1 EXOSC10 EXOSC2 EXOSC3 EXOSC4 EXOSC6 EXOSC7 EXOSC9 EXPH5 EXT1 EXTL3 EXTL3-AS1 EYA1 EYA3 EYS EZH1 EZH2 EZR F11R F12 F2 F2RL3 F3 F5
F7 F8 FA2H FAABTP FAAH FAAP20 FAAP24 FABP3 FABP5P3 FADD FADS1 FADS2 FADS3 FAF1 FAF2 FAH FAHD1 FAHD2A FAHD2B FALEC FAM107A FAM107B FAM110A FAM111A FAM111A-DT
FAM111B FAM114A2 FAM117A FAM117B FAM120A FAM120AOS FAM120B FAM120C FAM131A FAM131B-AS2 FAM133A FAM133B FAM133GP FAM135A FAM13A FAM13B FAM149B1 FAM151B FAM151B-DT FAM156A FAM161A FAM161B FAM162A FAM163B FAM167A
FAM168A FAM168B FAM174A FAM174A-DT FAM174C FAM184A FAM185A FAM187A FAM193A FAM193B FAM199X FAM204A FAM20B FAM216A FAM217B FAM218A FAM219A FAM219B FAM21EP FAM220A FAM221A FAM221B FAM222A FAM222A-AS1 FAM222B
FAM227A FAM227B FAM228B FAM229B FAM234A FAM241B FAM32A FAM3A FAM3C FAM43A FAM43B FAM47E FAM47E-STBD1 FAM50B FAM53A FAM53B FAM76A FAM76B FAM78A FAM78B FAM81A FAM86B3P FAM86C1P FAM86C2P FAM86DP
FAM86EP FAM86FP FAM86GP FAM86HP FAM86JP FAM89B FAM8A1 FAM91A1 FAM9A FAM9B FAN1 FANCA FANCB FANCD2 FANCE FANCG FANCI FANCL FANCM FANK1 FAR1 FAR2-AS1 FARP2 FARS2 FARSA
FAS FASN FASTK FASTKD1 FASTKD2 FASTKD3 FASTKD4 FASTKD5 FAT1 FAT2 FAU FAUP4 FAXDC2 FBF1 FBH1 FBL FBLIM1 FBLL1 FBLN1 FBLN2 FBN1 FBN1-DT FBN2 FBN3 FBRS
FBXL12 FBXL13 FBXL14 FBXL15 FBXL16 FBXL17 FBXL18 FBXL19 FBXL19-AS1 FBXL2 FBXL20 FBXL3 FBXL4 FBXL5 FBXL6 FBXL8 FBXL9P FBXO10 FBXO11 FBXO15 FBXO16 FBXO2 FBXO21 FBXO22 FBXO24
FBXO25 FBXO27 FBXO28 FBXO3 FBXO30 FBXO31 FBXO33 FBXO34 FBXO34-AS1 FBXO36 FBXO38 FBXO4 FBXO41 FBXO43 FBXO44 FBXO45 FBXO46 FBXO48 FBXO5 FBXO6 FBXO7 FBXO8 FBXO9 FBXW11 FBXW2
FBXW4 FBXW5 FBXW7 FBXW8 FBXW9 FCF1 FCGRT FCHO1 FCHO2 FCHSD1 FCHSD2 FCMR FCSK FDFT1 FDPS FDPSP9 FDX2 FDXACB1 FDXR FECH FEM1A FEM1B FEM1C FENDRR FER
FER1L4 FER1L6-AS1 FER1L6-AS2 FERMT1 FERMT2 FERMT3 FERRY3 FEZ2 FGD1 FGD3 FGD4 FGD5-AS1 FGD6 FGF11 FGF13 FGF14 FGF14-AS2 FGF14-IT1 FGF18 FGF21 FGF22 FGF8 FGF9 FGFBP2 FGFBP3
FGFR1 FGFR1OP2 FGFR2 FGFR3 FGFR4 FGFRL1 FGGY FGR FH FHAD1 FHDC1 FHIP1B FHIP2A FHIT FHL1P1 FHL2 FHL3 FHOD1 FHOD3 FIBP FICD FIG4 FIGN FIGNL1 FILIP1
FIP1L1 FIRRE FIRRM FIS1 FITM2 FIZ1 FKBP10 FKBP11 FKBP14 FKBP15 FKBP1A FKBP2 FKBP3 FKBP4 FKBP5 FKBP7 FKBP8 FKBP9 FKBPL FKTN FKTN-AS1 FLAD1 FLCN FLII FLJ13224
FLJ20712 FLJ30679 FLJ33534 FLJ38576 FLJ46284 FLNA FLNB FLNC-AS1 FLOT1 FLOT2 FLT1 FLT3LG FLVCR1 FLVCR1-DT FLYWCH1 FLYWCH2 FMC1 FMC1-LUC7L2 FMN1 FMN2 FMNL1 FMNL2 FMNL3 FMO4 FMR1
FMR1-AS1 FMR1NB FN3KRP FNBP1 FNBP1L FNBP4 FNDC1-AS1 FNDC11 FNDC3A FNDC3B FNDC5 FNIP1 FNIP2 FNTA FNTB FO704657.1 FOCAD-AS1 FOLR1 FOS FOSB FOSL1 FOSL2 FOSL2-AS1 FOXA1 FOXA2
FOXA3 FOXC2 FOXD1 FOXF1 FOXF2 FOXH1 FOXJ1 FOXJ2 FOXJ3 FOXK1 FOXK2 FOXM1 FOXN2 FOXN3 FOXN3-AS1 FOXO1 FOXO3 FOXO4 FOXP1 FOXP2 FOXP4 FOXP4-AS1 FOXRED1 FOXRED2 FPGS
FRA10AC1 FRAS1 FRAT1 FRAT2 FREM2 FRG1 FRG1-DT FRG1BP FRG1CP FRG1HP FRMD4A FRMD4B FRMD5 FRMD6 FRMD6-AS1 FRMD8 FRMPD4 FRRS1 FRS2 FRS3 FRYL FSAF1 FSCN1 FSD1 FSD1L
FSD2 FSIP1 FST FSTL3 FSTL5 FTCD FTCDNL1 FTH1 FTL FTO FTSJ1 FTSJ3 FTX FUBP1 FUBP3 FUCA1 FUCA2 FUNDC1 FUNDC2 FUOM FURIN FUS FUT1 FUT8 FUZ
FXN FXR1 FXR2 FXYD5 FXYD6 FYCO1 FYN FYRD1 FYTTD1 FZD1 FZD10 FZD10-AS1 FZD2 FZD4 FZD4-DT FZD5 FZD6 FZD7 FZD9 FZR1 G0S2 G2E3 G3BP1 G3BP2 G6PC3
G6PD GAA GAB1 GAB2 GABARAP GABARAPL1 GABARAPL2 GABBR1 GABPA GABPB1 GABPB2 GABRB3 GABRE GAD1 GADD45A GADD45B GADD45G GADD45GIP1 GAK GAL3ST4 GALC GALE GALK1 GALK2 GALM
GALNS GALNT1 GALNT11 GALNT12 GALNT13 GALNT14 GALNT15 GALNT18 GALNT2 GALNT4 GALNT7 GALNT9 GALT GAMT GAN GANAB GANC GAP43 GAPDH GAPVD1 GAREM1 GAREM2 GARIN5A GARNL3 GARRE1
GARS1 GART GAS1RR GAS2 GAS2L1 GAS2L3 GAS5 GAS7 GASK1A GATA2 GATA3 GATA3-AS1 GATA6 GATA6-AS1 GATAD1 GATAD2A GATAD2B GATB GATC GATM GBA1 GBA1LP GBA2 GBE1 GBF1
GBX1 GBX2 GCA GCAT GCC1 GCC2 GCC2-AS1 GCDH GCFC2 GCH1 GCHFR GCK GCLC GCLM GCM2 GCN1 GCNA GCNT1 GCSAM GCSAML GCSH GDAP1 GDAP1L1 GDAP2 GDE1
GDF11 GDF15 GDF9 GDI1 GDI2 GDPD5 GDPGP1 GEM GEMIN4 GEMIN5 GEMIN6 GEMIN7 GEMIN8 GET1 GET3 GET4 GFER GFI1 GFI1B GFM1 GFM2 GFOD1 GFOD2 GFOD3P GFPT1
GFPT2 GFRA3 GFUS GGA1 GGA2 GGA3 GGACT GGCT GGCTP1 GGCX GGH GGN GGNBP2 GGPS1 GGT1 GGT7 GH1 GHET1 GHITM GHRHR GID4 GID8 GIGYF2 GIHCG GIN1
GINM1 GINS1 GINS2 GINS3 GINS4 GIPC1 GIPC2 GIPR GIRGL GIT1 GIT2 GJB7 GK GK5 GKAP1 GLA GLB1 GLB1L GLB1L2 GLCCI1 GLCE GLDC GLE1 GLG1 GLI1
GLI3 GLI4 GLIPR1L1 GLIPR1L2 GLIS2-AS1 GLIS3 GLMN GLO1 GLOD4 GLRX GLRX3 GLRX5 GLS GLS2 GLT8D1 GLT8D2 GLTC1 GLTP GLUD1 GLUD1P2 GLUD1P3 GLUL GLYATL1-AS1 GLYCTK GLYR1
GMCL1 GMDS GMDS-DT GMEB1 GMEB2 GMFB GMFG GMNC GMNN GMPPA GMPPB GMPR2 GNA11 GNA12 GNA13 GNA15-DT GNAI1 GNAI2 GNAI3 GNAL GNAQ GNAS GNAS-AS1 GNAT1 GNAT2
GNAZ GNB1 GNB1-DT GNB1L GNB2 GNB4 GNB5 GNE GNG10 GNG12-AS1 GNG2 GNG3 GNG5 GNGT2 GNL1 GNL2 GNL3 GNL3L GNPAT GNPDA1 GNPDA2 GNPNAT1 GNPTAB GNPTG GNRHR2
GNS GOLGA1 GOLGA2 GOLGA2P5 GOLGA3 GOLGA4 GOLGA5 GOLGA7 GOLGA8A GOLGA8B GOLGB1 GOLIM4 GOLM2 GOLPH3 GOLPH3L GOLT1A GOLT1B GON4L GON7 GOPC GORAB GORAB-AS1 GORASP1 GORASP2 GOSR1
GOSR2 GOT1 GOT1-DT GOT2 GP1BB GP6 GPAA1 GPALPP1 GPAM GPANK1 GPAT3 GPAT4 GPATCH1 GPATCH11 GPATCH2L GPATCH3 GPATCH4 GPATCH8 GPBP1 GPBP1L1 GPC1 GPC2 GPC5 GPC6 GPCPD1
GPD1L GPER1 GPHN GPHRA GPHRB GPI GPKOW GPLD1 GPN1 GPN2 GPN3 GPNMB GPR107 GPR108 GPR137 GPR137B GPR137C GPR141 GPR146 GPR155 GPR156 GPR157 GPR158 GPR161 GPR173
GPR176 GPR176-DT GPR180 GPR19 GPR199P GPR20 GPR3 GPR35 GPR37L1 GPR63 GPR89P GPRASP1 GPRASP2 GPRASP3 GPRC5A GPRC5B GPRC5C GPRIN1 GPS1 GPS2 GPSM1 GPSM2 GPSM3 GPT GPT2
GPX1 GPX3 GPX4 GRAMD1A GRAMD1C GRAMD2A GRAMD4 GRASLND GRB10 GRB2 GRB7 GREB1L GREB1L-DT GRHL1 GRHL2 GRHL2-DT GRHL3 GRHPR GRIA2 GRID2 GRIFIN GRIK4 GRIK5 GRINA GRIPAP1
GRK1 GRK2 GRK4 GRK5 GRK6 GRM1 GRM2 GRM7 GRN GRPEL1 GRPEL2 GRSF1 GRTP1 GRWD1 GSAP GSDMA GSDMC GSDMD GSE1 GSEC GSK3A GSK3B GSK3B-DT GSKIP GSN
GSPT1 GSPT2 GSR GSS GSTCD GSTK1 GSTO1 GSTO2 GSTP1 GSTZ1 GSX1 GTF2A1 GTF2A1-AS1 GTF2A2 GTF2B GTF2E1 GTF2E2 GTF2F1 GTF2F2 GTF2H1 GTF2H2C GTF2H3 GTF2H4 GTF2I GTF2IP12
GTF2IP4 GTF2IRD1 GTF2IRD1P1 GTF2IRD2B GTF3A GTF3C1 GTF3C2 GTF3C2-AS2 GTF3C3 GTF3C5 GTF3C6 GTPBP1 GTPBP2 GTPBP3 GTPBP4 GTPBP6 GTPBP8 GTSE1 GTSE1-DT GTSF1 GUCD1 GUCY1B1 GUF1 GUK1 GULP1
GUSB GUSBP1 GUSBP11 GUSBP2 GVQW3 GXYLT1 GXYLT2 GYG1 GYPC GYS1 GZF1 H1-10 H1-2 H1-3 H1-4 H1-9P H2AC10P H2AC11 H2AC12 H2AC13 H2AC14 H2AC15 H2AC16 H2AC17 H2AC20
H2AC21 H2AC25 H2AC4 H2AC6 H2AC7 H2AC8 H2AC9P H2AJ H2AX H2AZ1 H2AZ2 H2AZ2-DT H2BC1 H2BC10 H2BC11 H2BC12 H2BC13 H2BC14 H2BC15 H2BC16P H2BC17 H2BC18 H2BC21 H2BC26 H2BC27P
H2BC3 H2BC4 H2BC5 H2BC6 H2BC7 H2BC8 H2BC9 H3-3A H3-3B H3C1 H3C10 H3C11 H3C12 H3C4 H3C7 H3C9P H4C1 H4C11 H4C12 H4C13 H4C16 H4C2 H4C3 H4C4 H4C5
H4C6 H4C8 H6PD HAAO HABP4 HACD1 HACD2 HACD3 HACE1 HACL1 HACL2 HADH HADHA HADHB HAGH HAGHL HAND2 HAND2-AS1 HAPLN3 HAPSTR1 HAR1B HARBI1 HARS1 HARS2 HAS2
HAS3 HASPIN HAT1 HAUS1 HAUS2 HAUS3 HAUS4 HAUS5 HAUS5-DT HAUS6 HAUS7 HAUS8 HAVCR1 HAVCR2 HAX1 HBE1 HBEGF HBG2 HBP1 HBQ1 HBS1L HCCS HCCS-DT HCFC1 HCFC1R1
HCFC2 HCG15 HCG18 HCG20 HCG25 HCG27 HCG9 HCN1 HCP5 HDAC1 HDAC10 HDAC11 HDAC11-AS1 HDAC2 HDAC3 HDAC4 HDAC4-AS1 HDAC5 HDAC6 HDAC7 HDAC8 HDAC9 HDDC2 HDDC3 HDGF
HDGFL2 HDGFL3 HDHD2 HDHD3 HDHD5 HDHD5-AS1 HDIP1 HDLBP HDX HEATR1 HEATR5A HEATR5A-DT HEATR5B HEATR6 HEBP1 HEBP2 HECA HECTD1 HECTD2 HECTD3 HECTD4 HECW1 HECW2 HEG1 HEIH
HELB HELLS HELQ HELZ HELZ2 HEMGN HEMK1 HEMK2 HENMT1 HERC1 HERC2P2 HERC3 HERC4 HERC5 HERC6 HERPUD1 HERPUD2 HERPUD2-AS1 HES1 HES4 HES6 HES7 HEXA HEXA-AS1 HEXB
HEXD HEXIM1 HEXIM2 HEXIM2-AS2 HEY1 HEY2 HEY2-AS1 HGFAC HGH1 HGS HIBADH HIBCH HIC1 HID1 HIF1A HIF1A-AS3 HIF1AN HIF3A HIGD1A HIGD2A HIGD2B HIKESHI HINFP HINT1 HINT2
HINT3 HIP1 HIP1R HIPK1 HIPK1-AS1 HIPK2 HIPK3 HIRA HIRIP3 HIST1H3B HIST1H3C HIVEP1 HIVEP2 HIVEP3 HJURP HJV HK1 HK2 HK2-DT HK3 HLA-A HLA-B HLA-C HLA-DMA HLA-DMB
HLA-DOA HLA-DPA1 HLA-DQA1 HLA-DQB1 HLA-DRA HLA-DRB1 HLA-E HLA-F HLA-F-AS1 HLA-L HLCS HLCS-AS1 HLF HLTF HLTF-AS1 HLX HLX-AS1 HM13 HM13-AS1 HM13-IT1 HMBOX1 HMBS HMCES HMG20A HMG20B
HMGA1 HMGB1 HMGB2 HMGB3 HMGCL HMGCR HMGCS1 HMGN1 HMGN2 HMGN3 HMGN4 HMGN5 HMGXB3 HMGXB4 HMMR HMOX1 HMOX2 HMX1 HMX3 HNF1A-AS1 HNF4G HNRNPA0 HNRNPA1 HNRNPA2B1 HNRNPA3
HNRNPA3P11 HNRNPAB HNRNPC HNRNPD HNRNPDL HNRNPF HNRNPH1 HNRNPH2 HNRNPH3 HNRNPK HNRNPL HNRNPLL HNRNPM HNRNPR HNRNPU HNRNPUL1 HNRNPUL2 HNRNPUL2-BSCL2 HOGA1 HOMER1 HOMER2 HOMER3 HOMEZ HOOK1 HOOK2
HOOK3 HOTAIRM1 HOXA-AS3 HOXA1 HOXA10 HOXA10-HOXA9 HOXA4 HOXA5 HOXA6 HOXA9 HOXB-AS1 HOXB2 HOXB3 HOXB5 HOXB6 HOXC-AS1 HOXC10 HOXC13 HOXC13-AS HOXC5 HOXC6 HOXC9 HOXD10 HOXD8 HP1BP3
HPCAL1 HPCAL4 HPDL HPF1 HPN HPRT1 HPS1 HPS3 HPS4 HPS5 HPS6 HPSE HR HRAS HRC HRCT1 HRH3 HROB HS1BP3 HS2ST1 HS3ST1 HS3ST3B1 HS6ST1 HSBP1 HSBP1L1
HSCB HSD11B1-AS1 HSD11B1L HSD11B2 HSD17B1 HSD17B1-AS1 HSD17B10 HSD17B11 HSD17B12 HSD17B14 HSD17B4 HSD17B6 HSD17B7P2 HSD17B8 HSD3B7 HSD52 HSDL1 HSDL2 HSF1 HSF2 HSF2BP HSF4 HSP90AA1 HSP90AB1 HSP90B1
HSPA12A HSPA13 HSPA14 HSPA1A HSPA1B HSPA1L HSPA2 HSPA2-AS1 HSPA4 HSPA4L HSPA5 HSPA5-DT HSPA6 HSPA8 HSPA9 HSPB1 HSPB2 HSPB2-C11orf52 HSPB6 HSPB8 HSPB9 HSPBAP1 HSPBP1 HSPD1 HSPE1
HSPE1-MOB4 HSPH1 HTATIP2 HTD2 HTR2B HTR3A HTR5A HTR7P1 HTRA1 HTRA2 HTT HTT-AS HUS1 HUWE1 HYAL1 HYAL2 HYCC1 HYCC2 HYDIN HYI HYI-AS1 HYKK HYLS1 HYOU1 HYPK
IARS1 IARS2 IBA57 IBA57-DT IBTK ICA1L ICAM1 ICAM2 ICAM3 ICAM4-AS1 ICAM5 ICE1 ICE2 ICMT ICMT-DT ID1 ID2 ID2-AS1 ID3 ID4 IDE IDH1 IDH1-AS1 IDH2 IDH3A
IDH3B IDH3G IDI1 IDS IDUA IER2 IER3 IER3IP1 IER5 IER5L IFFO1 IFFO2 IFI16 IFI27L1 IFI27L2 IFI30 IFI6 IFIH1 IFIT1 IFITM2 IFNAR2 IFNGR1 IFRD1 IFRD2 IFT122
IFT140 IFT172 IFT20 IFT22 IFT25 IFT27 IFT38 IFT43 IFT46 IFT54 IFT56 IFT70A IFT70B IFT74 IFT74-AS1 IFT80 IFT81 IFTAP IGDCC4 IGF1R IGF2BP1 IGF2BP3 IGF2R IGFBP1 IGFBP2
IGFBP5 IGFL2-AS1 IGFLR1 IGHMBP2 IGLON5 IGLV3-21 IGLV6-57 IGSF1 IGSF3 IGSF8 IGSF9 IGSF9B IK IKBIP IKBKB IKBKB-DT IKBKG IKZF2 IKZF3 IKZF4 IKZF5 IL10RA IL10RB IL11 IL11RA
IL12B IL15 IL16 IL17D IL17RA IL17RC IL17RD IL18 IL1R1 IL1RAP IL20 IL20RA IL20RB IL23A IL23R IL2RB IL32 IL34 IL4I1 IL4R IL5 IL5RA IL6 IL6ST IL6ST-DT
IL9R ILF2 ILF3 ILF3-DT ILK ILRUN ILRUN-AS1 IMMP1L IMMP2L IMMT IMP3 IMP4 IMPA1 IMPA2 IMPACT IMPDH1 IMPDH2 INA INAFM1 INCA1 INCENP INF2 ING1 ING2 ING2-DT
ING3 ING4 ING5 INHA INHBA INHBE INIP INKA1 INKA2 INKA2-AS1 INO80 INO80B INO80B-WBP1 INO80C INO80E INPP1 INPP4A INPP4B INPP5A INPP5B INPP5F INPP5K INPPL1 INSIG1 INSIG1-DT
INSIG2 INSR INTS1 INTS10 INTS11 INTS12 INTS13 INTS14 INTS15 INTS2 INTS3 INTS4 INTS5 INTS6 INTS6-AS1 INTS7 INTS9 INTU INVS IP6K1 IP6K2 IPMK IPO11 IPO13 IPO4
IPO5 IPO7 IPO8 IPO9 IPO9-AS1 IPPK IQANK1 IQCB1 IQCC IQCE IQCH IQCH-AS1 IQCK IQCN IQGAP1 IQGAP2 IQGAP3 IQSEC1 IQUB IRAG1-AS1 IRAG2 IRAK1BP1 IRAK4 IREB2 IRF2
IRF2-DT IRF2BP1 IRF2BP2 IRF2BPL IRF3 IRF5 IRF6 IRF7 IRF8 IRF9 IRGQ IRS2 IRX1 IRX3 IRX5 ISCA1 ISCA2 ISCU ISG15 ISG20 ISG20L2 ISL2 ISLR2 ISOC1 ISOC2
IST1 ISY1 ISY1-RAB43 ISYNA1 ITCH ITFG2 ITFG2-AS1 ITGA2B ITGA3 ITGA4 ITGA5 ITGA7 ITGA9 ITGA9-AS1 ITGAE ITGAL ITGAV ITGB1 ITGB1-DT ITGB1BP1 ITGB2 ITGB2-AS1 ITGB3BP ITGB4 ITGB5
ITGB7 ITGB8 ITIH5 ITK ITM2B ITM2C ITPK1 ITPKA ITPKB ITPKC ITPR1 ITPR1-DT ITPR2 ITPR3 ITPRID2 ITPRIP ITPRIPL1 ITPRIPL2 ITSN1 ITSN2 IVD IVNS1ABP IWS1 IZUMO1 IZUMO4
JADE1 JADE2 JAG1 JAG2 JAGN1 JAK1 JAK3 JAKMIP1 JAKMIP1-DT JAKMIP2 JAKMIP2-AS1 JARID2 JARID2-AS1 JMJD1C JMJD4 JMJD6 JMJD7 JMJD7-PLA2G4B JMJD8 JOSD1 JOSD2 JPH1 JPH4 JPT1 JPT2
JPX JRK JRKL JSRP1 JTB JTB-DT JUN JUNB JUND JUP KALRN KANK2 KANK3 KANSL1 KANSL1-AS1 KANSL1L KANSL2 KANSL3 KANTR KARS1 KAT14 KAT2A KAT2B KAT5 KAT6A
KAT6B KAT7 KAT8 KATNA1 KATNAL1 KATNAL2 KATNB1 KATNBL1 KATNIP KAZALD1 KAZALD1-DT KBTBD11-OT1 KBTBD2 KBTBD3 KBTBD4 KBTBD6 KBTBD6-DT KBTBD7 KBTBD8 KCMF1 KCNA4 KCNAB2 KCNAB3 KCNB1 KCNC1
KCNC3 KCNC4-DT KCND1 KCND2 KCND3-AS1 KCNH1 KCNH2 KCNH4 KCNH5 KCNIP2 KCNIP2-AS1 KCNIP3 KCNJ11 KCNJ2 KCNJ2-AS1 KCNJ4 KCNJ6 KCNJ8 KCNK1 KCNK2 KCNK5 KCNK7 KCNMA1 KCNN3 KCNN4
KCNQ1 KCNQ1OT1 KCNQ2 KCNT1 KCP KCTD1 KCTD10 KCTD11 KCTD13 KCTD14 KCTD15 KCTD16 KCTD18 KCTD19 KCTD2 KCTD20 KCTD21 KCTD21-AS1 KCTD3 KCTD5 KCTD7 KCTD8 KCTD9 KDELR1 KDELR2
KDF1 KDM1A KDM1B KDM2A KDM2B KDM3A KDM3B KDM4A KDM4B KDM4D KDM5A KDM5B KDM5C KDM5D KDM6A KDM6B KDM7A KDM7A-DT KDM8 KDSR KDSR-DT KEAP1 KGD4 KHDC4 KHDRBS1
KHDRBS2 KHK KHNYN KHSRP KIAA0040 KIAA0232 KIAA0319 KIAA0319L KIAA0513 KIAA0586 KIAA0753 KIAA0825 KIAA0930 KIAA1143 KIAA1191 KIAA1217 KIAA1328 KIAA1586 KIAA1671 KIAA1755 KIAA1958 KIAA2013 KIDINS220 KIF11 KIF13B
KIF14 KIF15 KIF16B KIF18A KIF18B KIF1B KIF1C KIF20A KIF20B KIF21A KIF21B KIF22 KIF23 KIF23-AS1 KIF26A KIF27 KIF2A KIF2C KIF3A KIF3B KIF4A KIF5B KIF9 KIFAP3 KIFBP
KIFC1 KIFC2 KIFC3 KIN KIRREL1 KIRREL3 KIT KITLG KIZ KLC1 KLC2 KLC3 KLC4 KLF10 KLF11 KLF13 KLF15 KLF16 KLF3 KLF4 KLF5 KLF6 KLF7 KLHDC1 KLHDC10
KLHDC2 KLHDC3 KLHDC4 KLHDC8B KLHDC9 KLHL11 KLHL12 KLHL17 KLHL18 KLHL2 KLHL20 KLHL21 KLHL22 KLHL24 KLHL25 KLHL26 KLHL27 KLHL28 KLHL5 KLHL6 KLHL7 KLHL8 KLHL9 KLK1 KLKP1
KLLN KLRF2 KLRG1 KLRG2 KLRK1 KMT2A KMT2B KMT2C KMT2D KMT2E KMT5A KMT5B KMT5C KNCN KNL1 KNOP1 KNSTRN KNTC1 KPNA1 KPNA2 KPNA3 KPNA4 KPNA5 KPNA6 KPNA7
KPNB1 KPNB1-DT KPTN KRABD2 KRABD3 KRABD4 KRABD5 KRAS KRCC1 KREMEN1 KRI1 KRIT1 KRR1 KRT10 KRT10-AS1 KRT16 KRT17 KRT18 KRT19 KRT7 KRT7-AS KRT8 KRT80 KRT8P12 KRTAP5-14P
KRTAP5-5 KRTAP5-AS1 KRTCAP2 KRTCAP3 KRTDAP KSR1 KSR2 KTI12 KTN1 KXD1 KYAT1 KYAT3 L1TD1 L2HGDH L3MBTL1 L3MBTL2 L3MBTL4 LACC1 LACTB LACTB2 LACTB2-AS1 LAMA2 LAMA3 LAMA4 LAMA5
LAMB1 LAMB2 LAMB3 LAMC1 LAMP1 LAMTOR1 LAMTOR2 LAMTOR3 LAMTOR4 LAMTOR5 LAMTOR5-AS1 LANCL1 LAP3 LAPTM4A LAPTM4B LARGE1 LARGE1-AS1 LARGE2 LARP1 LARP1B LARP4 LARP4B LARP7 LARS1 LARS2
LAS1L LASP1 LAT2 LATS2 LBR LBX2 LCA5 LCA5L LCDR LCIIAR LCLAT1 LCMT1 LCMT1-AS1 LCMT2 LCN12 LCN2 LCN8 LCOR LCORL LCP2 LDAF1 LDAH LDB1 LDB3 LDC1P
LDHA LDHB LDLR LDLRAD4 LDOC1 LEMD2 LEMD3 LENG1 LENG8 LENG8-AS1 LENG9 LEO1 LEPR LEPROT LEPROTL1 LETM1 LETM2 LETMD1 LFNG LGALS1 LGALS12 LGALS3BP LGALS8 LGALSL LGI1
LGI4 LGMN LHFPL2 LHFPL4 LHFPL5 LHPP LHX1 LHX1-DT LHX2 LHX4 LHX6 LIAS LIAT1 LIFR-AS1 LIG1 LIG3 LIG4 LIMA1 LIMCH1 LIMD1 LIME1 LIMK1 LIMK2 LIMS1 LIN28B
LIN37 LIN52 LIN54 LIN7B LIN7C LIN9 LINC-PINT LINC00028 LINC00112 LINC00114 LINC00163 LINC00189 LINC00229 LINC00237 LINC00240 LINC00303 LINC00327 LINC00339 LINC00347 LINC00355 LINC00466 LINC00467 LINC00471 LINC00472 LINC00473
LINC00479 LINC00485 LINC00486 LINC00513 LINC00520 LINC00570 LINC00592 LINC00601 LINC00607 LINC00612 LINC00620 LINC00629 LINC00635 LINC00642 LINC00652 LINC00662 LINC00665 LINC00667 LINC00680 LINC00690 LINC00698 LINC00706 LINC00707 LINC00839 LINC00847
LINC00852 LINC00853 LINC00857 LINC00863 LINC00869 LINC00881 LINC00886 LINC00896 LINC00922 LINC00933 LINC00940 LINC00951 LINC00957 LINC00958 LINC00973 LINC01010 LINC01011 LINC01012 LINC01029 LINC01044 LINC01074 LINC01089 LINC01091 LINC01104 LINC01115
LINC01116 LINC01126 LINC01128 LINC01132 LINC01140 LINC01143 LINC01144 LINC01149 LINC01169 LINC01192 LINC01194 LINC01215 LINC01229 LINC01234 LINC01260 LINC01264 LINC01266 LINC01270 LINC01271 LINC01273 LINC01275 LINC01278 LINC01285 LINC01305 LINC01315
LINC01317 LINC01322 LINC01347 LINC01353 LINC01366 LINC01399 LINC01409 LINC01426 LINC01431 LINC01433 LINC01446 LINC01474 LINC01484 LINC01495 LINC01508 LINC01518 LINC01531 LINC01535 LINC01547 LINC01551 LINC01563 LINC01569 LINC01572 LINC01585 LINC01586
LINC01587 LINC01600 LINC01606 LINC01607 LINC01619 LINC01623 LINC01629 LINC01635 LINC01637 LINC01664 LINC01686 LINC01694 LINC01730 LINC01756 LINC01775 LINC01778 LINC01779 LINC01794 LINC01806 LINC01823 LINC01843 LINC01844 LINC01852 LINC01864 LINC01909
LINC01914 LINC01923 LINC01926 LINC01933 LINC01962 LINC01970 LINC01972 LINC01973 LINC02015 LINC02018 LINC02026 LINC02028 LINC02029 LINC02090 LINC02093 LINC02098 LINC02118 LINC02139 LINC02142 LINC02166 LINC02174 LINC02181 LINC02202 LINC02209 LINC02210
LINC02210-CRHR1 LINC02226 LINC02236 LINC02240 LINC02241 LINC02259 LINC02268 LINC02274 LINC02281 LINC02282 LINC02288 LINC02289 LINC02292 LINC02321 LINC02352 LINC02356 LINC02363 LINC02366 LINC02391 LINC02404 LINC02408 LINC02410 LINC02412 LINC02420 LINC02432
LINC02434 LINC02453 LINC02458 LINC02476 LINC02482 LINC02506 LINC02518 LINC02525 LINC02532 LINC02541 LINC02552 LINC02569 LINC02593 LINC02609 LINC02614 LINC02615 LINC02674 LINC02691 LINC02709 LINC02722 LINC02733 LINC02734 LINC02739 LINC02749 LINC02751
LINC02762 LINC02764 LINC02777 LINC02790 LINC02831 LINC02833 LINC02846 LINC02848 LINC02860 LINC02863 LINC02870 LINC02872 LINC02889 LINC02898 LINC02901 LINC02909 LINC02944 LINC02955 LINC02958 LINC02961 LINC02965 LINC02980 LINC02983 LINC02985 LINC02987
LINC03009 LINC03011 LINC03014 LINC03015 LINC03033 LINC03034 LINC03040 LINC03051 LINC03052 LINC03062 LINC03098 LINC03100 LINC03143 LINC03146 LINGO1 LINS1 LIPA LIPE LIPH LIPT1 LIPT2 LIPT2-AS1 LITAF LITATS1 LIX1
LIX1L LIX1L-AS1 LLGL1 LLGL2 LLPH LLPH-DT LMAN1 LMAN2 LMAN2L LMBR1 LMBR1L LMBRD1 LMBRD2 LMCD1 LMF1 LMF2 LMLN LMNA LMNB1 LMNB1-DT LMNB2 LMNTD1 LMNTD2 LMO1 LMO4
LMO7 LMTK1 LMTK2 LMTK3 LMX1B LMX1B-DT LNC-LBCS LNCATV LNCMB1 LNCOC1 LNP1 LNPEP LNPK LNX2 LOC100128770 LOC100130357 LOC100130612 LOC100131496 LOC100287808 LOC100288484 LOC100288637 LOC100289230 LOC100419318 LOC100421257 LOC100422399
LOC100422497 LOC100505942 LOC100506235 LOC100506405 LOC100506474 LOC100507250 LOC100507384 LOC100507562 LOC100652758 LOC100996437 LOC100996660 LOC101926907 LOC101927344 LOC101927495 LOC101927572 LOC101927609 LOC101927657 LOC101927661 LOC101927687 LOC101927702 LOC101927793 LOC101927845 LOC101927993 LOC101928053 LOC101928093
LOC101928622 LOC101928894 LOC101928965 LOC101929270 LOC101929408 LOC101929460 LOC101929494 LOC101929536 LOC101929566 LOC101929609 LOC101929657 LOC101929698 LOC102546299 LOC102723324 LOC102723834 LOC102723971 LOC102724087 LOC105274304 LOC105369147 LOC105369167 LOC105369728 LOC105369908 LOC105370024 LOC105370460 LOC105370489
LOC105370532 LOC105370792 LOC105370921 LOC105371062 LOC105371083 LOC105371430 LOC105371734 LOC105371773 LOC105372165 LOC105372295 LOC105372321 LOC105372424 LOC105372430 LOC105372435 LOC105372480 LOC105372705 LOC105372725 LOC105372753 LOC105372988 LOC105373418 LOC105373496 LOC105374428 LOC105374524 LOC105374655 LOC105375341
LOC105375523 LOC105376060 LOC105376292 LOC105376429 LOC105376588 LOC105376892 LOC105376944 LOC105377134 LOC105378482 LOC105379109 LOC105379178 LOC105379311 LOC105379327 LOC107984643 LOC107984948 LOC107985532 LOC107986277 LOC107986448 LOC107986837 LOC112268136 LOC122455340 LOC122526780 LOC124900193 LOC124900217 LOC124900268
LOC124900275 LOC124900291 LOC124900305 LOC124900316 LOC124900339 LOC124900375 LOC124900414 LOC124900535 LOC124900554 LOC124900637 LOC124901355 LOC124901405 LOC124901449 LOC124901528 LOC124901582 LOC124901619 LOC124902280 LOC124902453 LOC124902629 LOC124902752 LOC124902769 LOC124902828 LOC124903031 LOC124903037 LOC124903398
LOC124903523 LOC124903629 LOC124903670 LOC124903852 LOC124903931 LOC124903956 LOC124904048 LOC124904154 LOC124904411 LOC124904522 LOC124904613 LOC124904642 LOC124904686 LOC124904695 LOC124904795 LOC124904890 LOC124905119 LOC124905134 LOC124906209 LOC124906892 LOC124907725 LOC124909376 LOC127814295 LOC284788 LOC375196
LOC388282 LOC392787 LOC403312 LOC645967 LOC646012 LOC729732 LOC730098 LOC730668 LOC93429 LOH12CR2 LONP1 LONP2 LONRF1 LONRF3 LOX LOXL2 LOXL3 LPAR2 LPCAT1 LPCAT3 LPCAT4 LPIN1 LPIN3 LPP LPP-AS2
LPXN LRAT LRATD1 LRATD2 LRBA LRCH1 LRCH4 LRFN2 LRFN3 LRFN4 LRG1 LRGUK LRIF1 LRIG1 LRIG2 LRIG2-DT LRMDA LRP1 LRP10 LRP12 LRP2BP LRP3 LRP4 LRP4-AS1 LRP6
LRPAP1 LRPPRC LRR1 LRRC1 LRRC14 LRRC2 LRRC20 LRRC23 LRRC24 LRRC27 LRRC28 LRRC3 LRRC3-DT LRRC34 LRRC36 LRRC37A3 LRRC37A5P LRRC37A6P LRRC37B LRRC40 LRRC41 LRRC42 LRRC43 LRRC45 LRRC46
LRRC47 LRRC49 LRRC4C LRRC51 LRRC56 LRRC57 LRRC58 LRRC59 LRRC61 LRRC71 LRRC74B LRRC75B LRRC8A LRRC8B LRRC8C LRRC8C-DT LRRC8D LRRC8E LRRC9 LRRCC1 LRRD1 LRRFIP1 LRRFIP2 LRRIQ1 LRRK1
LRRK2 LRRTM3 LRSAM1 LRWD1 LSG1 LSM1 LSM10 LSM11 LSM14A LSM14B LSM2 LSM4 LSM5 LSM6 LSM7 LSM8 LSP1 LSP1P4 LSR LSS LTA4H LTAP1 LTBP2 LTBP3 LTBP4
LTBR LTN1 LTO1 LTV1 LUC7L LUC7L2 LUC7L3 LUCAT1 LURAP1 LURAP1L LURAP1L-AS1 LUZP1 LUZP4P1 LVRN LY6E LY6S-AS1 LY75 LY75-CD302 LY9 LYAR LYL1 LYNX1 LYPD1 LYPD3 LYPD5
LYPLA1 LYPLA2 LYPLAL1 LYPLAL1-DT LYRM1 LYRM2 LYRM4 LYRM7 LYRM9 LYSET LYSMD1 LYSMD2 LYSMD3 LYSMD4 LYST LZIC LZTFL1 LZTR1 LZTS1 LZTS2 LZTS3 M6PR MAB21L3 MACC1 MACF1
MACIR MACO1 MACROD1 MACROD2 MACROD2-IT1 MACROH2A1 MAD1L1 MAD2L1 MAD2L1BP MAD2L2 MADCAM1 MADD MAEA MAF1 MAFA MAFB MAFF MAFG MAFK MAFTRR MAG MAGEA12 MAGED1 MAGED2 MAGEF1
MAGEH1 MAGI1 MAGI2 MAGI2-AS3 MAGI3 MAGIX MAGOH MAGOH-DT MAGOHB MAGT1 MAHAC MAIP1 MAK MAK16 MAL2 MALAT1 MALRD1 MALSU1 MALT1 MALT1-AS1 MAMDC4 MAML1 MAML2 MAML3 MAMSTR
MAN1A1 MAN1A2 MAN1B1 MAN1B1-DT MAN1C1 MAN2A1 MAN2A2 MAN2B2 MAN2C1 MANBA MANBAL MANCR MANEA MANEA-DT MANF MANSC1 MAOA MAP1A MAP1B MAP1LC3B MAP1S MAP2 MAP2K1 MAP2K2 MAP2K3
MAP2K4 MAP2K4P1 MAP2K5 MAP2K5-DT MAP3K1 MAP3K10 MAP3K11 MAP3K12 MAP3K13 MAP3K14 MAP3K2 MAP3K2-DT MAP3K20 MAP3K21 MAP3K3 MAP3K4 MAP3K5 MAP3K6 MAP3K7 MAP3K8 MAP3K9 MAP3K9-DT MAP4 MAP4K1 MAP4K2
MAP4K3 MAP4K3-DT MAP4K4 MAP4K5 MAP6D1 MAP7D1 MAP9 MAPDA MAPK1 MAPK10 MAPK11 MAPK12 MAPK13 MAPK14 MAPK1IP1L MAPK6 MAPK6-DT MAPK7 MAPK8 MAPK8IP1 MAPK8IP3 MAPK9 MAPK9-DT MAPKAP1 MAPKAPK2
MAPKAPK3 MAPKAPK5 MAPKAPK5-AS1 MAPKBP1 MAPRE1 MAPRE2 MAPT MARCHF10 MARCHF2 MARCHF3 MARCHF4 MARCHF5 MARCHF6 MARCHF6-DT MARCHF7 MARCHF8 MARCHF9 MARCKS MARF1 MARK2 MARK3 MARK4 MARS1 MARS2 MARVELD1
